Organism: Homo sapiens
Source: TFLink, small- and large-scale evidence

Targets (167):
ABT1 ACOT8 AKAP8L ALG1 ANAPC2 ANKRD16 ATG14 BRIX1 C8orf33 CCDC59 CCT6B CDC23 CDK11B CENPK CIC COMMD4 COPS7B CRBN CRY1 CTSA CWC27 CWF19L1 DBP DDX51 DDX55
DNAJC11 DNAJC8 DNM2 DRC3 DUS2 DZANK1 EBI3 ECD EIF2D EIF3F EMC3 ERAL1 EVI5L FAHD1 FAM149B1 FAM222B FBH1 FBXO24 FERRY3 FLAD1 GATB GATC GDF11 GET3 GNPTG
GPATCH3 GTF3C5 HAGH HBG2 HBP1 HEXA HSPA9 IDH3B IPO11 KBTBD4 KCTD10 KLHL22 LAMP1 LMF2 LRCH4 MAF1 MED24 MED6 METTL15 METTL25 MIX23 MRPL13 MRPL39 MRPL9 MTBP
NAGPA NAIF1 NCAPH2 NDOR1 NDUFS3 NEURL2 NGDN NKAPD1 NLK NOC4L NPM3 NSMCE2 NUP155 NXT2 OAZ3 PDE6D PDHA1 PEPD PER1 PER2 PEX1 PEX13 PIGT PIH1D2 PKLR
POLDIP2 POLR3F POP4 PPM1B PPT1 PPWD1 PRPF31 PSMB7 PUS10 RAD1 RAD51AP1 RANBP6 RBM42 RBM48 RECQL5 RRP15 SAP30BP SFSWAP SHARPIN SLC25A25 SLC4A1AP SMCR8 SMG8 SP1 SP2
SPAG7 SPNS1 SREK1IP1 SSNA1 STIP1 STX18 SUMF1 SUPT7L TFPT TIMM29 TMEM128 TMEM203 TMEM242 TOM1L2 TOP3A TRAF2 TRIAP1 TRMT1 TRMT61B TSR3 UBE2I UBE2QL1 UBE3B UQCC1 VMA12
VPS33A VPS50 VTI1A WASHC2C WASHC5 WDR24 WDR83 WDR83OS YIPF2 ZBTB45 ZC3HC1 ZCCHC24 ZDHHC6 ZFYVE26 ZNF687 ZNF830 ZSWIM3

Transcription factor: YBX3 (Y-box binding protein 3)
